Organism: Homo sapiens
Source: miEAA, GO Annotations indirect mature

microRNAs (79):
- hsa-miR-3664-3p
- hsa-miR-5001-3p
- hsa-miR-484
- hsa-miR-548s
- hsa-miR-6839-3p
- hsa-miR-7703
- hsa-miR-6720-5p
- hsa-miR-1286
- hsa-miR-6808-5p
- hsa-miR-6780b-5p
- hsa-miR-4793-3p
- hsa-miR-615-3p
- hsa-miR-1281
- hsa-miR-4772-3p
- hsa-miR-122b-5p
- hsa-miR-744-5p
- hsa-miR-23a-5p
- hsa-miR-6512-3p
- hsa-miR-1270
- hsa-miR-6849-5p
- hsa-miR-877-3p
- hsa-miR-3940-3p
- hsa-miR-6721-5p
- hsa-miR-23b-5p
- hsa-miR-183-5p
- hsa-miR-4695-5p
- hsa-miR-6774-5p
- hsa-miR-6849-3p
- hsa-miR-4476
- hsa-miR-324-5p
- hsa-miR-6781-3p
- hsa-miR-4504
- hsa-miR-4533
- hsa-miR-873-5p
- hsa-miR-6748-3p
- hsa-miR-3173-3p
- hsa-miR-4460
- hsa-miR-3658
- hsa-miR-541-3p
- hsa-miR-6893-5p
- hsa-miR-654-5p
- hsa-miR-940
- hsa-miR-2682-3p
- hsa-miR-512-5p
- hsa-miR-219a-2-3p
- hsa-miR-5089-5p
- hsa-miR-1827
- hsa-miR-4727-3p
- hsa-miR-6783-5p
- hsa-miR-5699-3p
- hsa-miR-3926
- hsa-miR-320b
- hsa-miR-635
- hsa-miR-4271
- hsa-miR-4683
- hsa-miR-3149
- hsa-miR-766-3p
- hsa-miR-4722-5p
- hsa-miR-508-5p
- hsa-miR-876-5p
- hsa-miR-3681-5p
- hsa-miR-620
- hsa-miR-1304-3p
- hsa-miR-4649-3p
- hsa-miR-3940-5p
- hsa-miR-765
- hsa-miR-4747-5p
- hsa-miR-4252
- hsa-miR-4507
- hsa-miR-6890-3p
- hsa-miR-4421
- hsa-miR-3190-5p
- hsa-miR-4725-3p
- hsa-miR-3167
- hsa-miR-6891-5p
- hsa-miR-6876-5p
- hsa-miR-4779
- hsa-miR-510-5p
- hsa-miR-5196-5p

microRNA set: cellular response to cisplatin (GO:0072719)
